Organism: Homo sapiens
Source: ScType database
Tissue: Pancreas

Expressed markers (16):
- EGFL8 (EGF like domain multiple 8)
- FIGN (fidgetin, microtubule severing factor)
- GFRA1 (GDNF family receptor alpha 1)
- GFRA2 (GDNF family receptor alpha 2)
- GFRA3 (GDNF family receptor alpha 3)
- GULP1 (GULP PTB domain containing engulfment adaptor 1)
- INSC (INSC spindle orientation adaptor protein)
- LRRTM1 (leucine rich repeat transmembrane neuronal 1)
- MPZ (myelin protein zero)
- NGFR (nerve growth factor receptor)
- OLFML2A (olfactomedin like 2A)
- PNLIPRP1 (pancreatic lipase related protein 1)
- SEMA3B (semaphorin 3B)
- SLITRK2 (SLIT and NTRK like family member 2)
- SLITRK6 (SLIT and NTRK like family member 6)
- VGLL3 (vestigial like family member 3)

Cell type: Peri-islet Schwann cells, Pancreas
